Organism: Danio rerio
Source: Alliance of Genome Resources curated wild-type expression
Aspect: zebrafish anatomy

Genes expressed here (8):
- arxa (aristaless related homeobox a): (Pharyngula:Prim-15, RNA in situ) PMID:23244389; (Pharyngula:Prim-5, RNA in situ) PMID:23244389; 1 more
- gcga (glucagon a): (Pharyngula:Prim-5, RNA in situ) PMID:23244389; (Pharyngula:Prim-5, RNA in situ) PMID:28327131; 11 more
- gcgb (glucagon b): (Hatching:Long-pec, RNA in situ) PMID:32867764
- gck (glucokinase (hexokinase 4)): (Adult, expression assay) PMID:39580550
- pax4 (paired box 4): (Pharyngula:Prim-5, RNA in situ) PMID:23244389
- pnoca (prepronociceptin a): (Pharyngula:Prim-15, RNA in situ) PMID:28327131; (Hatching:Long-pec, RNA in situ) PMID:32867764
- ppdpfb: (Pharyngula:Prim-5, RNA in situ) PMID:28327131
- scinlb (scinderin like b): (Pharyngula:Prim-15, RNA in situ) PMID:28327131; (Hatching:Long-pec, RNA in situ) PMID:32867764

Structure: pancreatic A cell
Identifier: ZFA:0009104
Synonyms: alpha cell
Parent terms: is a glucagon secreting cell; part of pancreatic system
